hexadecanal metabolic process
Mus musculus, Gene Ontology annotations

The chemical reactions and pathways involving hexadecanal, the C16 straight chain aldehyde.

Identifier: GO:0046458
Synonyms: hexadecanal metabolism
Parent terms: is a aldehyde metabolic process
Aspect: biological process
Evidence codes: IEA electronic annotation; ISO sequence orthology; ISS sequence or structural similarity

Genes annotated directly (1):
- Aldh3a2 (aldehyde dehydrogenase family 3, subfamily A2): involved in, ISS; IEA; ISO
